Organism: Drosophila melanogaster
Source: FlyEnrichr library GO Molecular Function 2018
Set type: genes annotated to a Gene Ontology molecular function

Genes (15):
- zuc (zucchini)
- Rrp1 (Recombination repair protein 1)
- CG2818 (uncharacterized protein)
- CG18135 (uncharacterized protein)
- CG11619 (uncharacterized protein)
- CG3942 (uncharacterized protein)
- CG9394 (uncharacterized protein)
- CG15534 (uncharacterized protein)
- Pld (Phospholipase D)
- CG32052 (uncharacterized protein)
- Fic (Fic domain-containing protein)
- CG15533 (uncharacterized protein)
- norpA (no receptor potential A)
- nSMase (neutral sphingomyelinase)
- pn (prune)

Gene set: phosphoric diester hydrolase activity (GO:0008081)
